Organism: Mus musculus
Source: miEAA, NPInter mature

microRNAs (1):
mmu-miR-143-3p

microRNA set: NONMMUG044220
